Transcription factor: TSHZ1 (teashirt zinc finger homeobox 1)
Species: Homo sapiens
Database: ChEA3 tissue library, adipose
Content: genes co-expressed with the factor in samples of this tissue

Co-expressed genes (300):
SLC24A1, PATZ1, RBM33, PLEKHG1, ZNF641, ZSCAN2, STAG3L2, CABP4, NRF1, MIDEAS, SLC67A1-AS, RP11-315D16.2, RP5-877J2.1, VSIG2, TMEM213, UBQLNL, THAP12P2, MTATP6P2, ZSCAN29, TUBD1, CH17-64J14.4, MRPS21P1, RP11-325P15.1, PPP1R26P4, CTD-2265D6.2,
AC004158.1, HDAC4, XK, RP11-424C20.2, GDPD1, DCDC2, ZKSCAN1, LA16C-431H6.6, DELEC1, GOLGA2P5, LNX2, HPSE, FSD1, AC006116.27, ARHGAP10, OAZ3, HEXIM1, NOM1, LYSMD3, NFE2L3, PARD6G, STUM, MTERF4, ZNF510, CUL9,
UBIAD1, FOXF2, CTC-281F24.3, RCHY1, ZCCHC2, FAM86C2P, NAA80, CCDC127, WDR33, CEP104, DENND4B, PCDHGB2, NYNRIN, HRK, PIGM, WDR76, XKR8, ZNF43, TBC1D22A, SLC38A6, CTD-3088G3.8, GTF2IRD2, DIPK2B, SLC8B1, SRBD1,
ARHGEF15, ABCA13, BACH2, MRE11, C2CD5, TJAP1, HIPK1, WDR48, PARP12, INAFM1, STOX2, DUSP11, MAF, ADHFE1, ASAP2, SEMA3F, DIP2C, METTL6, STRN, TSTD2, ATF1, DNAL4, RP11-488C13.1, SLC24A3, NPTXR,
ACADL, PACS1, CRPPA, C1QTNF7, PIGA, SNAI3, DOP1A, ZNF528, FBXW11, RAB11A, DHODH, MMRN2, MARK3, FAUP1, NFAT5, BRD3, DAPK2, PLPPR2, SIK3, NPHP3, SCAF8, FLCN, SNX29, EXOC1, RP11-705C15.2,
EPAS1, SWAP70, REC8, ANKRD40, SLC12A6, NCF1, CTNND1, RPRD2, CEP85L, HIP1, GPBAR1, GTF2IP1, SHE, TNNT1, GPRC5B, H2BC26, PDGFC, CD300LG, KMT2B, CSTF1, GARRE1, SLC43A2, B3GNT2, DHX33, KIAA1671,
TIGD2, VENTX, ETV6, FGD5, PCDH1, NXPE3, IPO8, TSPAN18, CARD19, ACOT11, MXI1, SLC35E1, DDX42, GALNS, BICRAL, ERBIN, PJA2, KDM4A, ZNF366, ARHGEF6, CDH5, AKAP19, ARID1A, PPP1R13B, ECE1,
SETP5, PODXL, SPTLC3, RB1, MPRIP, VWF, S1PR1, NOL4L, PHF2, MRPL48, ITPKB, MLLT6, RP11-449H3.3, DOK5, NECAB1, PTPRB, ADAMTS5, DNAH1, SKI, SIRT1, FAM177A1, GIPC3, NSD2, NLRC5, NKAP,
KIF2A, AKAP11, ARHGEF7, CD34, FLT1, ETS1, SEC14L1, ZFP91-CNTF, GSE1, BAZ2A, BTNL9, SYNPO, CD93, NEURL1B, ABLIM1, MAGI1, SRRM2, SHROOM4, WASF2, SOX18, PECAM1, PTPN23, LAMA3, WNK1, TPSAB1,
NOTCH4, ROBO4, SUN1, LRCH1, MAP4, KDM3B, SIN3B, EEF2K, CD302, ABLIM3, HIVEP2, HERC2P9, UBTF, STARD9, ADGRF5, PDGFB, PARM1, STIM1, COL15A1, GPATCH8, ERG, STXBP1, A2M, CCDC88C, IQGAP2,
ARAP3, MAN2A2, GBA2, KLHL3, SNX1, SCARA5, SH3D19, TNRC6A, MAPT, ARPIN, CEP68, PHLDB1, FLI1, MFSD6, MYO5C, SLC60A1, CTDSP2, FCGR2B, KANSL3, RAPGEF3, ARHGAP17, DCHS1, TMC7, CCDC85A, SASH1,
ANGPTL2, AFF1, CBX7, MT-ND5, EBF1, RNF38, PRKCH, NOL9, PRELP, NUP214, TMEM154, KLF11, SV2B, CNTNAP3B, RBPMS, PTPRM, PPIP5K1, PKP4, DNAAF9, SPRED2, CYP26B1, KDR, SOX7, WDR82, ATXN1L
